MP:0004924 abnormal behavior
Mus musculus, Enrichr library MGI Mammalian Phenotype 2017

Set type: genes associated with a phenotype

Genes (262):
Mamld1, PTPRVP, Dot1l, Ehmt1, Ppp2r5d, Gatm, Fmr1, Gnao1, Ncald, Vezt, Dhx40, Ilk, Cth, Ago1, Pipox, Ndrg4, Socs7, Nedd4l, Atcay, Aqp1, Miga1, Smyd4, Lsm1, Fgfr3, Polr1e,
Cisd2, Timm22, Chn1, Kdm5a, Frmd5, Usp42, Elmod1, Sox18, Ophn1, Nrsn1, Runx3, Aste1, Comt, Kcnj3, Nsd3, Pcdh18, Gna11, Cpap, Snip1, Gad2, Wdr47, Esr2, Lmna, Herc2, Arl6ip1,
Il6, Rimklb, Kcnb1, Dhcr24, Htt, Gprc5b, Med25, Ino80, Zranb2, Rap2b, Uchl1, Hoxa2, Ggnbp2, Bbs5, Nfe2l2, Maoa, Prpf6, Hsd17b1, Epc1, Rbpjl, Ube2o, Dock10, Sympk, Slc29a1, Mier1,
Slitrk6, Kdm4b, Rab6b, Cgas, Vcf1, Pkn1, Lrp1, Kcnh1, Vti1a, Smoc1, Atp1a3, Tmem63b, Bex1, Fbxo11, Drd1, Lrig1, Spns2, Mta1, Brd8, Arvcf, Rbm3, Ndufs1, Efna5, Scn8a, Ap4e1,
Ptms, Cdkl5, Rxfp2, Ewsr1, Mindy1, Btd, Mecp2, Pard3b, Trpv1, ZNF184, Septin5, Kiss1r, Arhgef6, Vat1l, Slc6a3, Myo5a, Gtf2i, Adgrb2, Scarb2, Klf7, Elfn2, Hspg2, Ppp1r9b, Abcb11, Hrh1,
Nptn, Zhx3, Nlk, Gls, Lrrk1, Klhl29, Glra1, Bhlhe22, Mmp16, Pten, Rnf25, Lrrc7, Herc3, En2, Dnajc15, Npas4, Dlec1, D630045J12Rik, Brd7, Ube2b, Dagla, Arl8b, Cwc27, Thra, Pde1b,
Cpe, Gtf2ird1, Nr1d1, Mbp, Myl4, Stx16, Nin, Lrrn2, Pik3c2a, Aldh3a2, Bltp1, Kat14, Cops4, Lhfpl1, Aspa, Sgip1, Alk, Src, Prnp, Aktip, Ppp1r1b, Ogn, Rwdd3, Asns, Kmt2a,
Tst, Acp2, Lep, Sgo1, Gbx1, Mapt, Epdr1, Cacna1b, Macrod2, Trib2, Rnf10, Chrnb2, Hcrt, Mylip, Ryr1, Ntaq1, Pitx2, Dscc1, Plau, Tmem151b, Cyb561, Myo7a, Tyrp1, Psap, Slc30a4,
Shank3, Cox4i1, Ampd3, Hnrnpd, Cyp27b1, Smurf1, Adrm1, Dnase1l2, Rhbdl3, Acacb, Cckbr, Nab2, Sh3gl2, Mthfsl, Hook3, Dctn5, Ctdsp1, Slc26a4, Ptchd1, Drd2, Mbd5, Kcna1, Rars2, Arcn1, Scarf2,
Sstr2, Pomc, Ifi44, Leprotl1, Gab1, Cacnb4, Cc2d1b, Wrnip1, Mysm1, Bbox1, Itch, Kif3c, Camk4, Ift88, Sema4d, Cmpk2, Sqstm1, Bckdk, Pacs2, Plcb2, Smyd5, Cadm1, Trmo, Frrs1l, Chd7,
Lepr, Sez6l, Alpk3, Mogs, Nudt14, Dcx, Clmp, Clock, Plekha3, Tmod2, Dcaf10, Apba1
